Organism: Homo sapiens
Source: Enrichr library TargetScan microRNA 2017
Set type: predicted targets of a microRNA
Resource: http://www.targetscan.org/

Genes (1290):
AARS1, ABCC6, ABCD1, ABCE1, ABL1, ABL2, ACAP3, ACBD4, ACHE, ACKR2, ACO2, ACOT11, ACTA1, ACTR1A, ADAM11, ADAM22, ADAMTS15, ADAMTS17, ADAMTSL1, ADAP1, ADAP2, ADARB2, ADCY1, ADCY5, ADGRD1,
ADGRL1, ADISSP, ADRA2B, AGO1, AGRN, AIF1L, AJAP1, AK1, AKAP13, AKT1, AKT2, ALDH3B1, ALDH6A1, ALPG, ALPP, ALX4, AMBRA1, ANAPC2, ANK1, ANKRD13A, ANKRD23, ANKRD45, ANKRD52, ANKS6, ANO7,
AP2A2, AP3D1, AP5Z1, APLNR, ARAF, ARC, ARF1, ARF3, ARFRP1, ARHGAP35, ARHGDIA, ARHGEF1, ARHGEF10, ARHGEF4, ARL15, ARL4C, ARL8A, ARRB2, ARRDC1-AS1, ARX, ASB16-AS1, ASB6, ASCC1, ASCL2, ASIC1,
ASPDH, ASPNAT, ASXL2, ATAD3C, ATG13, ATG16L1, ATG4B, ATG7, ATP11A, ATP1A4, ATP2A2, ATP2A3, ATP2B2, ATP2B4, ATP5MF-PTCD1, ATP6V0E2, ATP8B2, ATXN7L3, AVP, AZU1, B3GALT5, B3GAT1, BAD, BAIAP3, BARX1,
BBS1, BBS5, BCAN, BCAS3, BCL11B, BCORL1, BDNF, BEGAIN, BICDL1, BIN1, BLK, BLOC1S3, BMP8A, BMPR2, BORCS6, BRD1, BRSK2, BTBD7, C10orf105, C10orf90, C11orf87, C11orf96, C14orf119, C14orf180, C17orf107,
C1D, C1GALT1, C1orf159, C1orf226, C1QL1, C1QL2, C1QL4, C1QTNF1, C1QTNF3, C1QTNF8, C2CD2, C3orf18, C3orf70, C4orf51, C8orf82, CABLES2, CACNA1D, CACNA1E, CACNA1H, CACNA2D4, CACNG7, CACTIN, CADM3, CADPS, CALB2,
CALML4, CALML5, CALY, CAMK2G, CAMK2N2, CAMKK1, CAPN15, CARM1, CASKIN1, CASS4, CASTOR1, CASZ1, CAVIN1, CBARP, CBFA2T3, CBL, CBX6, CBX7, CC2D1A, CCDC106, CCDC183, CCDC3, CCDC33, CCDC69, CCND3,
CCNG2, CCNYL1, CD209, CD37, CD4, CD5L, CD79A, CD81, CD93, CDC123, CDC42BPB, CDCA4, CDH23, CDK6, CDON, CELSR1, CELSR2, CEND1, CEP164, CERS1, CHERP, CHMP6, CHRFAM7A, CHRNA4, CHRNA7,
CIB2, CITED4, CKM, CKMT1B, CLDN15, CLDN16, CLDN23, CLDN5, CLDN9, CLEC16A, CLEC2L, CLMB, CLN8, CLSTN1, CLUH, CLXN, CLYBL, CMTM3, CNBP, CNN2, CNNM1, CNOT12, CNOT3, CNOT6L, CNP,
CNPY3, CNTNAP2, COL23A1, COL4A3, COL6A2, COL8A2, COLGALT2, COMT, COQ4, CORO1A, CORO6, CORO7, COXFA4L2, CPLX1, CPLX2, CPNE5, CPSF4, CPSF7, CRAMP1, CRCT1, CREB3L2, CREB3L3, CRP, CSMD2, CSNK1E,
CSNK1G2, CSNK2A1, CTF1, CTIF, CTTN, CTU1, CTXN1, CUX1, CX3CL1, CXCR3, CXorf38, CYB561A3, CYB561D1, CYB5B, CYB5R3, CYP21A2, CYP26B1, CYP2B6, CYP2W1, CYP4F22, CYS1, CYTH1, CYTH2, CYTH3, DAB2IP,
DACT2, DAGLB, DBH, DCAF15, DCTN5, DDR1, DDX23, DENND4B, DES, DGAT1, DGKQ, DIDO1, DIP2A, DIP2C, DIPK1B, DIPK2B, DIRAS1, DIS3L2, DISC1, DISP3, DLG4, DLGAP1, DLGAP4, DLL4, DLX1,
DLX2, DNAJC16, DNAJC30, DOHH, DOK7, DOT1L, DPEP3, DPF1, DPP6, DPYSL4, DPYSL5, DRAXIN, DRC4, DUSP15, DUSP8, EBF4, ECEL1, EDNRA, EEF1A2, EEF2K, EEF2KMT, EFNA2, EFNB2, EHBP1L1, EHD1,
ELAC2, ELAVL3, ELN, ELOA, ELOF1, ELP5, EMID1, EML3, EMP3, EN2, ENDOV, ENTPD1, ENTREP2, EPAS1, EPHA2, EPHB2, EPHB4, EPN3, EPOP, EPPIN, EPS8L2, EPS8L3, ERF, ESPN, ESR1,
EWSR1, EXOC4, EXTL1, EZH1, EZR, F2R, FAAP20, FADS2, FAIM2, FAM107A, FAM107B, FAM199X, FAM219A, FAM32A, FAM3A, FAM43B, FAM53B, FAM78A, FAM81A, FAM90A1, FAM90A7, FARP1, FASN, FBLN2, FBXL16,
FBXL18, FBXL20, FBXO36, FBXW5, FBXW8, FBXW9, FCRL1, FEV, FGD5, FKBP9, FLCN, FLNA, FLRT1, FLYWCH1, FMNL1, FMNL3, FNDC1, FOSL2, FOXE1, FOXF1, FOXI2, FOXL1, FOXN4, FOXO3, FOXP4,
FOXRED2, FRAT1, FRMD8, FSTL4, FXYD1, FXYD6, GAGE1, GALNT17, GALNT2, GAREM2, GAS7, GATAD2A, GBX2, GFRA2, GGA1, GIGYF1, GIPC1, GIT2, GJA1, GLDN, GLI3, GLIS1, GLT1D1, GMDS, GMEB2,
GNAZ, GNB1, GNG13, GOSR1, GOSR2, GPBAR1, GPC1, GPER1, GPR153, GPRC5B, GPRIN1, GPSM1, GPT2, GRAMD2A, GRAP, GREM2, GRIK3, GRIN2D, GRM4, GRSF1, GSE1, GSK3A, GSTM5, GTF3C1, GYS1,
H6PD, HAAO, HARS1, HCFC1, HCN2, HDAC10, HDDC3, HECTD3, HES2, HIC1, HIPK2, HLCS, HMG20B, HMX1, HMX2, HNRNPC, HNRNPUL2, HOMER2, HOXA3, HOXA9, HOXB4, HOXB8, HOXC11, HOXC6, HPCAL1,
HPD, HPS4, HR, HRAS, HRH3, HS6ST1, HSPA12A, HSPA12B, HSPG2, HTRA3, HTT, ICA1L, IER3, IER5, IER5L, IFT46, IGF2, IGF2BP2, IGFBP6, IGHMBP2, IGSF9B, IL11, IL17C, IL17RD, IL2RB,
IL32, IL36RN, ILK, ILRUN, INCA1, ING5, INKA2, INO80E, INPP5A, INPP5K, IP6K1, IPO9, IQSEC2, IQSEC3, IRF4, IRGC, IRX3, ISLR2, ISY1-RAB43, ITGA2, ITPK1, ITPKA, ITPRIPL2, JCAD, JOSD2,
JPH3, JRK, JSRP1, JUN, JUNB, KALRN, KANK2, KATNIP, KBTBD11, KCNAB3, KCNC1, KCNC3, KCND1, KCNE5, KCNG1, KCNG4, KCNJ1, KCNJ11, KCNJ12, KCNJ18, KCNK3, KCNMA1, KCNN1, KCNQ4, KCNT1,
KCTD12, KCTD2, KDM2A, KDM6B, KDR, KHSRP, KIAA0040, KIAA0319L, KIF13B, KIF21B, KIF26A, KLC1, KLC2, KLF10, KLK15, KLK9, KLLN, KMT2D, KNDC1, KPLCE, KPRP, KRI1, KRT14, KRT6A, KRT71,
KXD1, KY, L3MBTL2, LAD1, LARP4B, LDLRAD3, LDLRAP1, LDOC1, LETM1, LGI2, LHB, LHFPL1, LHFPL3, LHPP, LHX5, LIME1, LIMS2, LINC01465, LINC02693, LINC02897, LINC02908, LINC03040, LLGL1, LLGL2, LMAN2L,
LMNA, LMNB2, LMTK1, LPIN2, LPO, LPP, LRATD1, LRCH1, LRFN2, LRP1, LRP2, LRP3, LRP4, LRRC14, LRRC27, LRRC32, LRRC46, LRRC61, LRRC75B, LSAMP, LYNX1, LYPD3, LYPLA2, LYRM9, MACROD1,
MAD1L1, MAFB, MAFK, MAMDC4, MAN1B1, MANBAL, MAP1LC3B, MAP2K2, MAPK8IP1, MAPK8IP3, MARVELD1, MASP1, MAST1, MAVS, MAZ, MBP, MCAT, MCRIP1, MDGA1, MDM2, MECP2, MED22, MEGF8, MELTF, MEN1,
MESD, METTL5, MGAT4B, MGAT5B, MGLL, MIDN, MIER2, MIR1915HG, MKNK2, MLLT6, MMP14, MMP15, MMP25, MNT, MNX1, MOB3A, MOCS1, MON1B, MPRIP, MPST, MRI1, MRM1, MRPL4, MS4A15, MSANTD1,
MSC, MSI1, MSI2, MT2A, MTG2, MTHFR, MTHFSD, MTNAP1, MTRF1L, MTSS2, MVB12B, MXD4, MYADM, MYH9, MYL6B, MYL9, MYO10, MYO1D, MYO1G, MYO7B, MYO9B, MYT1, N4BP3, NACC1, NALCN,
NANOS2, NAT16, NAV1, NBEAL2, NBL1, NCAM1, NCBP3, NCKAP5L, NCLN, NCOR2, NCS1, NDOR1, NDRG1, NDUFA11, NEURL1B, NEUROD2, NFAM1, NFASC, NFAT5, NFIC, NFIX, NFYA, NGFR, NHERF2, NINL,
NKAIN1, NKX3-2, NLGN2, NOB1, NOL10, NONO, NOS3, NOTCH1, NPAS3, NPAS4, NPB, NPRL3, NPTX1, NPTX2, NPW, NR4A1, NR5A1, NRARP, NRG2, NRGN, NRTN, NSD2, NSL1, NT5M, NTM,
NTN1, NTNG2, NUAK1, NUDT8, NUTM2G, NXF1, NXNL1, NXNL2, NXPH3, NXPH4, NYAP1, OAS3, OGDH, OGFOD2, OPN4, OPRL1, ORAI2, OSBPL5, OSBPL7, OSR1, OTOS, OTUD4, OTUD6A, OTX1, P3H3,
PADI2, PAFAH1B1, PAQR5, PASD1, PAX1, PAX2, PAXX, PCDHA1, PCDHA10, PCDHA11, PCDHA12, PCDHA13, PCDHA2, PCDHA3, PCDHA4, PCDHA5, PCDHA6, PCDHA7, PCDHA8, PCDHA9, PCDHAC1, PCDHAC2, PCSK6, PDCD11, PDE2A,
PDE4A, PDE7B, PDGFA, PDGFRB, PDPK1, PDX1, PDXK, PEDS1, PELI3, PGAP6, PGF, PHC2, PHETA2, PHF2, PHF24, PHKA2, PHLDA1, PHLDB3, PHOSPHO1, PICK1, PIK3C2B, PIK3R2, PIM3, PIP4K2A, PIP4K2B,
PITPNA, PITPNB, PITPNM2, PITX1, PITX3, PKD1, PLA2G15, PLCB3, PLCXD1, PLD4, PLEKHG2, PLEKHG4B, PLEKHG5, PLEKHM3, PLGLB1, PLGLB2, PLIN4, PM20D2, PMP2, PMPCA, PNCK, PNKD, PNKP, PNMA5, PNMA8B,
PNPLA2, PODXL2, POFUT2, POLR3H, PPARA, PPDPF, PPFIA3, PPFIBP2, PPM1F, PPP1CA, PPP1R16B, PPP1R3G, PPP2R5B, PPP5C, PPTC7, PRC1, PRCD, PRDM12, PRDM16, PRELP, PRICKLE3, PRKAB1, PRKCA, PRKCD, PRKCG,
PRKRIP1, PRKX, PRR35, PRRG2, PRRT1, PRRT2, PRSS22, PRSS33, PRXL2B, PSAPL1, PSCA, PSMG3, PTAR1, PTCD1, PTDSS2, PTGDR2, PTOV1, PWWP2A, PYCR2, QKI, R3HCC1, R3HDM4, RAB11FIP3, RAB17, RAB20,
RAB37, RAB3B, RAB43, RAB8A, RABEP2, RABL2B, RAI14, RALGAPA2, RALGPS1, RAPGEF1, RAPGEF3, RARA, RASA3, RASD1, RASD2, RAX, RAX2, RBM38, RBPMS, RBPMS2, RCN1, RCN3, RCOR2, REEP2, REG4,
RELL2, RELT, REM2, REXO4, RFC2, RFLNB, RFX1, RGMA, RGS16, RGS6, RHBDD1, RHOF, RIMBP2, RIN3, RNF166, RNF207, RNF222, RNF39, RNPEPL1, ROR2, RORA, RPL28, RPRML, RPS6KB2, RPTOR,
RRP7A, RTBDN, RTL10, RTN2, RTN4RL1, RUNX1, RXRA, S100A16, SACK1H, SALL1, SAMD10, SAMD4A, SAP18, SAPCD2, SARM1, SASH3, SBF1, SBK1, SBNO2, SCAF4, SCD, SCN1B, SCN5A, SCRT1, SCUBE3,
SDC1, SDCCAG8, SDF4, SDHC, SEC14L2, SEC61A2, SECTM1, SEMA6C, SEPTIN1, SEPTIN2, SERPINA1, SERPINF2, SERTAD2, SETD1B, SFMBT2, SFN, SFRP1, SFRP5, SFTPB, SFXN5, SGSM1, SGSM2, SH2D5, SH3BGRL3, SH3BP2,
SH3BP5L, SH3GL1, SH3GLB2, SH3PXD2B, SHANK2, SHANK3, SHB, SHC3, SHE, SHISA5, SHISA7, SHISAL1, SHOX2, SIGLEC1, SIM2, SIN3B, SIPA1L3, SIX2, SIX5, SLC12A5, SLC13A5, SLC16A3, SLC19A1, SLC1A7, SLC24A4,
SLC25A1, SLC25A10, SLC25A22, SLC25A27, SLC25A35, SLC25A45, SLC26A9, SLC29A4, SLC34A2, SLC35E2B, SLC38A12, SLC41A3, SLC45A4, SLC6A1, SLC6A18, SLC6A6, SLC6A8, SLC7A1, SLC7A4, SLC7A5, SLC8B1, SLC9A3, SLC9A8, SLFN13, SMAD3,
SMCO4, SMPD3, SNCB, SND1, SNN, SNPH, SNRNP48, SNX1, SNX20, SNX24, SNX8, SOCS4, SOD3, SORBS3, SORCS2, SOST, SOX1, SOX11, SOX12, SOX3, SP2, SPAG7, SPATA31D3, SPATA31D4, SPATA46,
SPATC1L, SPECC1L, SPI1, SPOCK2, SPON2, SPPL3, SPRING1, SPSB3, SPTB, SPTBN4, SRC, SRCIN1, SRGAP1, SSH1, ST3GAL2, STAC3, STARD3, STIMATE, STK10, STK11, STK33, STK35, STN1, STON1, STX16,
STX17, STX1B, STXBP2, SUFU, SUN2, SURF4, SUSD6, SYN2, SYNDIG1, SYNGR1, SYNGR2, SYT15, SYT7, SYVN1, SZRD1, SZT2, TAB1, TAF9B, TAFA5, TAOK2, TAPBP, TBC1D22A, TBC1D24, TBC1D25, TBC1D30,
TBR1, TBX1, TBX10, TCF20, TCF7, TCF7L1, TECPR2, TENM4, TENT4A, TET3, TEX261, TFAP2A, TFE3, TFEB, TGFA, TGFB1, TGFB1I1, THBD, THY1, TIMM44, TINAGL1, TK1, TLE4, TLK2, TLN1,
TLX3, TMC4, TMCO1, TMEM102, TMEM120B, TMEM132D, TMEM143, TMEM151B, TMEM158, TMEM184B, TMEM185A, TMEM191B, TMEM191C, TMEM240, TMEM259, TMEM63A, TMEM92, TMOD3, TMUB1, TNFRSF1B, TNFRSF4, TNFSF12, TNRC18, TNRC6B, TNS4,
TOM1L2, TOR2A, TOR4A, TOX, TRAF3, TRAPPC1, TRIM31, TRIM36, TRIM46, TRIM54, TRIM59, TRPM4, TSC22D1, TSPAN14, TSPAN15, TSPAN17, TSPAN31, TSPAN33, TSPYL2, TSTD2, TTBK1, TTC22, TTLL10, TTYH3, TUBB4A,
UBE2E2, UBE2L3, UBL4A, UBL5, UBTD1, ULK3, UMODL1, UNC13A, UNC5A, UNKL, UPF1, URM1, USP11, USP2, USP40, USP5, USP6, VAMP2, VAT1, VAV3, VAX1, VDR, VGLL4, VPS13D, VPS37D,
VPS8, VSX2, VWA1, WAS, WBP1, WBP1L, WDFY2, WDR1, WDR3, WDR5, WDR86, WFIKKN1, WIPI2, WNT3A, WNT4, WNT5A, WWP2, YIF1B, YPEL3, ZBED1, ZBED10P, ZBED11, ZBTB7A, ZBTB7B, ZC3H18,
ZC3H6, ZC3H7B, ZCCHC24, ZDHHC12, ZDHHC20, ZDHHC9, ZER1, ZFAND3, ZFHX2, ZFP3, ZFPM1, ZFR2, ZFTA, ZFYVE28, ZIC1, ZIC2, ZIC4, ZMIZ1, ZNF212, ZNF213, ZNF343, ZNF385A, ZNF385C, ZNF512B, ZNF555,
ZNF558, ZNF605, ZNF618, ZNF619, ZNF628, ZNF629, ZNF653, ZNF70, ZNF701, ZNF710, ZNF777, ZNF827, ZNRF3, ZYG11A, ZZEF1

Gene set: hsa-miR-744
